Organism: Rattus norvegicus
Source: Gene Ontology annotations
Aspect: biological process
Evidence codes: ISO sequence orthology

Genes annotated directly (3):
- Apc (APC regulator of WNT signaling pathway): acts upstream of or within, ISO
- Wnt6 (Wnt family member 6): acts upstream of or within, ISO
- Ripply2 (ripply transcriptional repressor 2): acts upstream of or within, ISO

Further genes annotated to more specific terms (98):
- Fzd5 (frizzled class receptor 5)
- Fgf10 (fibroblast growth factor 10)
- Cited1 (Cbp/p300 interacting transactivator with ED-rich tail 1)
- Rplp1 (ribosomal protein lateral stalk subunit P1)
- Chrd (chordin)
- Wt1 (WT1 transcription factor)
- Smad2 (SMAD family member 2)
- Mesp1 (mesoderm posterior bHLH transcription factor 1)
- Cer1 (cerberus 1, DAN family BMP antagonist)
- Mesp2 (mesoderm posterior bHLH transcription factor 2)
- Smo (smoothened, frizzled class receptor)
- Senp2 (SUMO specific peptidase 2)
- Lefty1 (left right determination factor 1)
- Tdrd6 (tudor domain containing 6)
- Bcor (BCL6 co-repressor)
- Pitx2 (paired-like homeodomain 2)
- Otx2 (orthodenticle homeobox 2)
- Ets2 (ETS proto-oncogene 2, transcription factor)
- Hey1 (hes-related family bHLH transcription factor with YRPW motif 1)
- Neurog1 (neurogenin 1)
- Chrdl1 (chordin-like 1)
- Wnt5a (Wnt family member 5A)
- Cobl (cordon-bleu WH2 repeat protein)
- Wls (Wnt ligand secretion mediator)
- Tcf7l1 (transcription factor 7 like 1)
- Srf (serum response factor)
- Pcsk6 (proprotein convertase subtilisin/kexin type 6)
- Tdrd7 (tudor domain containing 7)
- Lefty2 (Left-right determination factor 2)
- Frat1 (FRAT regulator of WNT signaling pathway 1)
- Stil (STIL, centriolar assembly protein)
- Smad6 (SMAD family member 6)
- Arl13b (ARF like GTPase 13B)
- Tbx3 (T-box transcription factor 3)
- Tifab (TIFA inhibitor)
- Wnt7a (Wnt family member 7A)
- Mdfi (MyoD family inhibitor)
- Wnt8a (Wnt family member 8A)
- Nodal (nodal growth differentiation factor)
- Nckap1 (NCK-associated protein 1)
- Lhx1 (LIM homeobox 1)
- Notch2 (notch receptor 2)
- Wnt1 (Wnt family member 1)
- Sfrp1 (secreted frizzled-related protein 1)
- Ldb1 (LIM domain binding 1)
- Six2 (SIX homeobox 2)
- Axin2 (axin 2)
- Ddit3 (DNA-damage inducible transcript 3)
- Notch1 (notch receptor 1)
- Foxa2 (forkhead box A2)
- LOC100360522 (ribosomal protein P1-like)
- Cited2 (Cbp/p300 interacting transactivator with ED-rich tail 2)
- Ttc8 (tetratricopeptide repeat domain 8)
- Axin1 (axin 1)
- Ift172 (intraflagellar transport 172)
- Vax2 (ventral anterior homeobox 2)
- Ift25 (intraflagellar transport 25)
- Cdx4 (caudal type homeo box 4)
- Tmed2 (transmembrane p24 trafficking protein 2)
- Bmpr1a (bone morphogenetic protein receptor type 1A)
- Tasor (transcription activation suppressor)
- Ski (Ski proto-oncogene)
- Ctnnb1 (catenin beta 1)
- Hhex (hematopoietically expressed homeobox)
- Ripply1 (ripply transcriptional repressor 1)
- Cripto (cripto, EGF-CFC family member)
- Tbx6 (T-box transcription factor 6)
- Tbx18 (T-box transcription factor 18)
- Kdm6a (lysine demethylase 6A)
- Dll1 (delta like canonical Notch ligand 1)
- Mns1 (meiosis-specific nuclear structural 1)
- Six3 (SIX homeobox 3)
- Smad4 (SMAD family member 4)
- Nrarp (Notch-regulated ankyrin repeat protein)
- Wnt3 (Wnt family member 3)
- Aurka (aurora kinase A)
- Pax6 (paired box 6)
- Pgap1 (post-GPI attachment to proteins inositol deacylase 1)
- Lrp6 (LDL receptor related protein 6)
- Gpc3 (glypican 3)
- Bmp4 (bone morphogenetic protein 4)
- Cdx2 (caudal type homeo box 2)
- Rnf2 (ring finger protein 2)
- Stc1 (stanniocalcin 1)
- Hey2 (hes-related family bHLH transcription factor with YRPW motif 2)
- Epb41l5 (erythrocyte membrane protein band 4.1 like 5)
- Gdf3 (growth differentiation factor 3)
- Pkd1l1 (polycystin 1 like 1, transient receptor potential channel interacting)
- Frs2 (fibroblast growth factor receptor substrate 2)
- Prickle1 (prickle planar cell polarity protein 1)
- Shh (sonic hedgehog signaling molecule)
- Pld6 (phospholipase D family, member 6)
- Irx4 (iroquois homeobox 4)
- Ptch1 (patched 1)
- Tdrd5 (tudor domain containing 5)
- Zic3 (Zic family zinc finger 3)
- C2cd3 (C2 domain containing 3 centriole elongation regulator)
- Krit1 (KRIT1, ankyrin repeat containing)

GO term: axis specification
The establishment, maintenance and elaboration of a pattern along a line or around a point.
Identifier: GO:0009798
Parent terms: is a pattern specification process
Child terms with annotated genes: embryonic axis specification (45); growth plate cartilage axis specification (1); oocyte axis specification (4); proximal/distal axis specification (4); anterior/posterior axis specification (62); dorsal/ventral axis specification (13); establishment of anatomical structure orientation (3); specification of axis polarity (4); left/right axis specification (13)
